# facial muscle

Organism: Mus musculus
Source: Alliance of Genome Resources curated wild-type expression
Aspect: anatomical structure

Genes expressed here (24):
- Ankrd1 (ankyrin repeat domain 1): (TS22, RNA in situ) PMID:9382869
- Baalc (brain and acute leukemia, cytoplasmic): (TS28, immunohistochemistry) PMID:15749074
- Chrna1 (cholinergic receptor nicotinic alpha 1 subunit): (TS23, RNA in situ) PMID:1421527
- Chrng (cholinergic receptor, nicotinic, gamma polypeptide): (TS22, RNA in situ) PMID:16826520
- Dact3 (dishevelled-binding antagonist of beta-catenin 3): (TS28, RNA in situ) PMID:20170752
- Fam20b (FAM20B, glycosaminoglycan xylosylkinase): (TS22, RNA in situ) PMID:40362273; (TS23, RNA in situ) PMID:40362273; 1 more
- Foxp1 (forkhead box P1): (TS23, RNA in situ) PMID:26969076; (TS22, RNA in situ) PMID:26969076
- Gja5 (gap junction protein, alpha 5): (TS25, knock-in reporter) PMID:18816853
- Grb10 (growth factor receptor bound protein 10): (TS22, immunohistochemistry) PMID:12829789; (TS22, RNA in situ) PMID:12829789
- Hjv (hemojuvelin BMP co-receptor): (TS28, RNA in situ) PMID:15053976; (TS22, RNA in situ) PMID:14749425
- Hmga2 (high mobility group AT-hook 2): (TS22, RNA in situ) PMID:9824208
- Kmt2d (lysine (K)-specific methyltransferase 2D): (TS28, RNA in situ) PMID:31228576
- Mc1r (melanocortin 1 receptor): (TS25, RNA in situ) PMID:29316344
- Meox2 (mesenchyme homeobox 2): (TS23, immunohistochemistry) PMID:9118475
- Msc (musculin): (TS22, RNA in situ) PMID:32193486
- Musk (muscle, skeletal, receptor tyrosine kinase): (TS24, RNA in situ) PMID:8892231
- Myod1 (myogenic differentiation 1): (TS22, immunohistochemistry) PMID:10794165; (TS23, RNA in situ) PMID:19198652; 1 more
- Pdgfa (platelet derived growth factor, alpha): (TS22, knock-in reporter) PMID:25166724
- Pomc (pro-opiomelanocortin-alpha): (TS25, RNA in situ) PMID:29316344
- Rapgef5 (Rap guanine nucleotide exchange factor (GEF) 5): (TS23, RNA in situ) PMID:31163262
- Scx (scleraxis scleraxis bHLH transcription factor): (TS23, RNA in situ) PMID:19198652
- Sf3b4 (splicing factor 3b, subunit 4): (TS23, RNA in situ) PMID:31900962
- Synm (synemin, intermediate filament protein): (TS27, immunohistochemistry) PMID:15265691; (TS28, immunohistochemistry) PMID:15265691
- Zeb2 (zinc finger E-box binding homeobox 2): (TS22, RNA in situ) PMID:16957952

Further genes annotated to more specific terms (46):
- Acyp2 (acylphosphatase 2, muscle type)
- Cyp3a11 (cytochrome P450, family 3, subfamily a, polypeptide 11)
- Actc1 (actin, alpha, cardiac muscle 1)
- Art5 (ADP-ribosyltransferase 5)
- Msx1 (msh homeobox 1)
- Ctnna1 (catenin alpha 1)
- Myh8 (myosin, heavy polypeptide 8, skeletal muscle, perinatal)
- Homer3 (homer scaffolding protein 3)
- Homer2 (homer scaffolding protein 2)
- Gpx7 (glutathione peroxidase 7)
- Ckm (creatine kinase, muscle)
- Ryr1 (ryanodine receptor 1, skeletal muscle)
- Myh4 (myosin, heavy polypeptide 4, skeletal muscle)
- Mstn (myostatin)
- Myf6 (myogenic factor 6)
- Myh2 (myosin, heavy polypeptide 2, skeletal muscle, adult)
- Flnc (filamin C, gamma)
- Myh1 (myosin, heavy polypeptide 1, skeletal muscle, adult)
- Spry4 (sprouty RTK signaling antagonist 4)
- Pygm (muscle glycogen phosphorylase)
- Ctnnb1 (catenin beta 1)
- Dpyd (dihydropyrimidine dehydrogenase)
- Fgf6 (fibroblast growth factor 6)
- Des (desmin)
- Vim (vimentin)
- Itgav (integrin alpha V)
- Plpp7 (phospholipid phosphatase 7 (inactive))
- Homer1 (homer scaffolding protein 1)
- Pitx2 (paired-like homeodomain transcription factor 2)
- Fgfr4 (fibroblast growth factor receptor 4)
- Tmem14c (transmembrane protein 14C)
- Myf5 (myogenic factor 5)
- Spry2 (sprouty RTK signaling antagonist 2)
- Bcor (BCL6 interacting corepressor)
- Myh7 (myosin, heavy polypeptide 7, cardiac muscle, beta)
- Dll1 (delta like canonical Notch ligand 1)
- Chrne (cholinergic receptor, nicotinic, epsilon polypeptide)
- Chrnd (cholinergic receptor, nicotinic, delta polypeptide)
- Spry1 (sprouty RTK signaling antagonist 1)
- Zeb1 (zinc finger E-box binding homeobox 1)
- Pax7 (paired box 7)
- Tnnc1 (troponin C, cardiac/slow skeletal)
- Nat10 (N-acetyltransferase 10)
- Myog (myogenin)
- Tnnc2 (troponin C2, fast)
- Pgk1 (phosphoglycerate kinase 1)

Identifier: EMAPA:25133
Parent terms: part of cranial musculature; part of cranial muscle; part of face
Child terms with annotated genes: digastric (2); masseter (38); mylohyoid (10); sternomastoid (7); temporalis (12); pterygoid (5)
